regulation of granulocyte chemotaxis
Rattus norvegicus, Gene Ontology annotations

Any process that modulates the rate, frequency or extent of granulocyte chemotaxis. Granulocyte chemotaxis is the movement of a granulocyte in response to an external stimulus.

Identifier: GO:0071622
Parent terms: is a regulation of leukocyte chemotaxis
Regulates: regulates granulocyte chemotaxis
Child terms with annotated genes: positive regulation of macrophage chemotaxis (23); negative regulation of granulocyte chemotaxis (4); positive regulation of granulocyte chemotaxis (33); regulation of neutrophil chemotaxis (38); regulation of eosinophil chemotaxis (2)
Aspect: biological process
Evidence codes: IEA electronic annotation; ISO sequence orthology

Genes annotated directly (1):
- Camk1d (calcium/calmodulin-dependent protein kinase ID): involved in, IEA; ISO

Further genes annotated to more specific terms (60):
Akirin1, Bst1, C1qbp, C3ar1, C5ar1, C5ar2, Ccl19, Ccl2, Ccl21, Ccl5, Ccr7, Cd74, Cmklr1, Csf1, Csf1r, Cx3cl1, Cxcl17, Cxcr2, Dapk2, Dnm1l, Dpp4, Dysf, Edn1, Ednra, Il1b,
Il23a, Il34, Il4, Jam3, Lbp, Mapk1, Mapk3, Mcu, Mdk, Mospd2, Mpp1, Mstn, Myo1f, Nckap1l, Nod2, Perp, Ppbp, Ptk2, Ptprj, Rac1, Rac2, Rarres2, Ripor2, S100a14, Sell,
Slamf1, Slit2, Thbs1, Thbs4, Tirap, Tnfaip6, Tnfsf18, Trem1, Trpv4, Xcl1
